Organism: Saccharomyces cerevisiae S288C
Source: Saccharomyces Genome Database phenotype annotations

Genes whose perturbation gives this phenotype (12):
- AFG3 (AAA family ATPase AFG3): null, systematic mutation set PMID:30471359
- ATP15 (F1F0 ATP synthase subunit epsilon): null, systematic mutation set PMID:30471359
- ATR1 (borate transporter): null, classical genetics, little or no growth; decreased consumption of glucose and formation of ethanol PMID:19847383
- FLR1 (Flr1p): null, classical genetics, little or no growth; decreased consumption of glucose and formation of ethanol PMID:19847383
- ISR1 (putative protein kinase ISR1): null, systematic mutation set PMID:30471359
- RPE1 (ribulose-phosphate 3-epimerase RPE1): null, systematic mutation set PMID:30471359
- SHE4 (She4p): null, systematic mutation set PMID:30471359
- TKL1 (transketolase TKL1): null, systematic mutation set PMID:30471359
- VPS16 (tethering complex subunit VPS16): null, systematic mutation set PMID:30471359
- YAP1 (DNA-binding transcription factor YAP1): null, classical genetics, little or no growth; decreased consumption of glucose and formation of ethanol PMID:19847383
- YJL120W: null, systematic mutation set PMID:30471359
- ZWF1 (glucose-6-phosphate dehydrogenase): null, systematic mutation set PMID:30471359

Phenotype: resistance to chemicals: decreased (coniferyl aldehyde)
Parent terms: is a resistance to chemicals: decreased
